Organism: Caenorhabditis elegans
Source: WormEnrichr library Pfam Domains 2019
Set type: genes whose proteins contain a domain or belong to a family

Genes (10):
adt-1, adt-2, dpy-31, gon-1, madd-4, mig-21, mig-6, nas-36, nas-37, unc-5

Set: TSP 1
